Disease: Fetal Inflammatory Response Syndrome
Species: Homo sapiens
Database: Rat Genome Database disease ontology annotations
Description: A condition characterized by systemic inflammation and an elevation of fetal plasma interleukin-6. (PMID:17762416)
Identifier: DOID:9004983
Synonyms: chorioamnionitis-induced fetal inflammatory response syndrome; chorioamnionitis-induced FIRS; fetal sepsis-induced fetal inflammatory response syndrome; FIRS; FIRS fetal inflammatory response syndrome; lipopolysaccharide-induced fetal inflammatory response syndrome
Parent terms: is a syndrome; is a Systemic Inflammatory Response Syndrome; is a Fetal Diseases
Evidence codes: IEP expression pattern

Genes annotated directly (1):
- IL6 (interleukin 6): IEP PMID:24832219
